PMC8561673-NIHMS1742950-supplement-Table S7.xlsx-Housekeeping MYC ProxTubGenes-Proximal Tubule Enriched Genes MYC
Homo sapiens, Enrichr library Rummagene transcription factors

Study: PMC8561673
Set type: gene sets mined from supplementary tables of open-access papers
Resource: https://rummagene.com/

Genes (1375):
GSTA3, IFITM2, SUSD3, LMTK3, CYP4A22, TOM1L1, IGFBP5, ASPNAT, HGD, ACTB, SLC30A2, LDHB, ADRA1A, ITGB6, SLC7A9, IL1R2, GSTA5, KLF7, LTBP1, RUNX2, CADM1, AGXT2, CDC42EP3, PRKY, PRKD1,
PDIA4, B3GNT4, MAP7D2, RANBP3L, PDZK1IP1, HTRA3, GALNT11, CPN2, ANAPC1, MVP, CTSC, PTPRD, VGLL1, GNAI1, NRXN2, TBC1D16, HS3ST1, CR1, ABCG5, CHRNA1, RIF1, GDA, HOXD3, SLC30A8, PIPOX,
TRPM3, HSPA1B, RCOR3, ACOX2, VCAM1, ZNF557, EIF4B, CNNM1, PAH, BCAM, SURF2, ALDH1A1, C8A, S100A10, PDZK1, AIFM1, SLC22A13, CACNB2, SLCO1A2, RARRES1, GALNT4, MCCC2, VIM, ARHGEF16, KIF1B,
ESR1, KCNJ10, CYB5A, FGF6, SLC6A6, CYP3A43, RASSF7, PIAS2, IGF2, AKR1C2, DNASE1L1, CLEC18B, SYNGR1, SLC67A1, GRAP, ELFN1, COX6A2, CD93, TRPV2, DMKN, PIGN, AHCYL2, SLC28A1, SLC14A1, AQP1,
MAL2, ACTA2, PTGER3, RHBDL1, SLC7A13, FOXC1, CAPN3, DDX3Y, MYO6, PNMA2, CUBN, MECOM, FOLR2, NAT8, LGI2, UGT2B17, RARRES2, IQSEC3, MIOX, PFKFB3, SALL1, CLTRN, CXCL14, DOK7, SLC16A9,
SGCG, ST3GAL4, SORCS2, FRMD4B, GPR137B, SASH1, PDLIM3, NFASC, GIPC2, PNPLA3, EVX1, GPM6B, HSPD1, USH1C, ENPP3, SLC47A1, SLC5A9, LIX1, SLC16A4, BPHL, PLA2R1, IRF6, EAF2, LGALS2, KCNH5,
CRISP1, EPS8L1, GHSR, GIMAP6, RPS9, EIF1AX, CDS1, HOXB2, TNNT2, CLEC18C, CYP8B1, H2AC4, ANXA9, WNK1, CD47, CD38, AFAP1L2, DEPDC7, PGM1, PPFIBP1, ACAT1, PROM1, IRX2, LBP, FMO1,
C2, AGT, EHF, RHPN1, TSPAN8, PRR13, CDHR5, SLC17A3, ENTPD3, MPPED2, FGFR4, SLC5A12, TTC39A, TMEM174, HLA-DQB1, STX3, ADAMTS1, AQP11, AKT3, NPHS1, CYYR1, HPD, OSMR, TOX3, MARVELD1,
CNOT6L, DST, STEAP4, FMOD, SLC2A2, MAMDC2, FARP1, MYO7A, MSX2, BTG2, TNS3, LRRC19, ZMYM4, PCTP, MNDA, IGSF3, ACO1, CDC25C, SNX30, POFUT2, LAMB3, OGN, RSKR, CRYL1, AASS,
TMEM100, UCP2, PTPRO, DENND2D, OSBPL10, DEFB1, GATM, GGTLC2, CCNO, GPX2, ABAT, SDC1, EZR, NPY, AMPH, LZTS1, SAT1, FBXO2, TBL1X, ADAMTS16, SOSTDC1, TFAP2B, ANO10, HLA-DQA2, ATRX,
ADCY1, TREH, SSBP2, GOLGA4, CTTNBP2NL, TPD52L1, RNF186, PTGFR, NFE2L3, SLC6A13, GABARAPL1, PCMTD1, DACH1, CTSB, SUOX, IQGAP1, AKR1C3, RGMB, PCK2, GC, ADM, CD2AP, LATS1, MYL3, REG1A,
IRX6, EPCAM, DDO, FCAMR, GLUD2, VARS1, HS6ST2, TMEM200A, OSTF1, C4B, TYRO3, HHIP, SMARCA1, EPS15, TMEM176A, NELL1, PCDH17, SERPINF2, UGT2B15, CIDEB, CRYAA, GCNT1, CALCA, LDB3, S100A11,
PCK1, NPNT, SLC12A1, TNFRSF11B, ACOT7, INTS8, QPRT, JUP, UGT1A8, TUBA4A, TMEM171, GABRA4, SKAP2, ALPL, FBLN5, ABCD4, HBEGF, NPHS2, SLC4A4, ID2, ABCA4, FOS, ADCY5, WARS1, MYCT1,
PRNP, UNC5D, UGT1A7, MSN, NPY1R, CCN2, SLC13A2, HYAL1, MYB, DDC, ZBTB7C, METTL8, CXCL12, BMP7, MYH11, AMDHD1, ACAA1, GJA4, SRPK2, TNFSF10, RNF212, EPHX3, NTNG1, ASB15, TACSTD2,
TGFBR3, ASL, NRG1, SULT1C2, ARF4, TGFA, GALNT6, ELAC1, RGS3, PDE7B, KRT80, COTL1, GGT5, COL4A5, UGT2B7, MC2R, ALDH8A1, SYNPO, EDN2, UPP2, NAT8B, ARG2, FGFR2, SGK2, SGIP1,
BTNL9, LRP2, PALLD, ZFP30, SPAG5, GADD45B, PJA2, TCN2, DUSP3, UGT2B4, FKBP5, GPD1, WWTR1, HES5, NPR1, SOCS1, TTC36, GIMAP1, CLDN8, UBE2U, PRSS16, GNA14, FAM131C, CDKN2C, PIK3C2A,
MYO3B, PLXNA2, TMEM61, MGAM, AGXT, DNMT3L, ANKS4B, RHOBTB1, SNCA, ASPHD2, WDR72, LHX1, REN, KLHL24, SLC47A2, IRF5, FNDC3B, ST6GALNAC3, CDH5, TBX2, CASP12, PHLDA1, ST6GAL1, CD163, SIM2,
HOXB7, GALNT14, SLC6A19, ZEB2, CALCRL, SLC26A4, ALDH4A1, AKR7A3, SERPINA3, ANXA11, TMEM82, EMX2, NHERF1, TMEM47, GDF15, GABBR1, FBXO24, F2R, ACADL, B4GALNT2, CHD1, ENTPD5, PODXL, ITGB3, HRG,
TAOK1, LDB2, PLXNB1, SYT17, ESAM, ASS1, ARNT2, NUDT6, PRDM9, PTPN18, H1-0, MT2A, OR2F2, RDH12, HAAO, AKR7A2, IPO4, KIF21A, HOXA7, PGM3, KCNQ1, CPXM2, MPHOSPH9, VSNL1, RENBP,
LGR4, SLC15A1, KCNJ5, CACNB4, MOCS1, SCRT1, TWSG1, ATP1B1, EMP1, GGT2P, NPR3, CYP1B1, CPM, VNN1, FXYD2, AKR1B10, RRAS2, RPEL1, ADRB2, AP4E1, EGF, PPARGC1A, TM6SF2, SLC27A2, TTC38,
PLD1, CLDN2, CES2, LDHD, RAB27B, FLI1, CD40, MMP7, ARG1, ANXA13, BMPR1A, SLC8A1, CTXN3, MRO, EPHA3, GRB14, DHRS4L2, WNT6, GSTT2, CFI, FAM135A, CA5B, SCRN1, MAGI1, UGT2B28,
ISYNA1, SLC22A4, RBM47, CA12, SLC22A8, SLC7A7, APOBEC3G, CDH3, CTSH, ECHDC3, CDH9, SBNO1, RDH11, HSP90B2P, HTR4, DNAJC12, MTERF1, LTF, PALS1, CAMK2D, GSTA2, PLEKHA5, SVOPL, SLC35D2, TGM5,
TM4SF1, PRKCH, DHRS4, PPP1R16B, NUDT4, SLC25A30, PFKP, ATP1A1, PPP1R1A, DLAT, HTRA1, AKR1B1, CALML3, DAB2, APOE, AP1M2, MMRN2, TRIM10, LIN7A, IL33R, ANPEP, PRODH2, GAB2, KCTD14, YLPM1,
EPB41L4A, SLC44A4, ALB, TNFRSF1A, DUSP9, SLC10A2, DPP4, PHACTR2, LACTB2, CLDN3, CREBBP, MGLL, THY1, KCNJ8, STAT1, CNN3, HIPK3, GALNT3, ACSM2B, UGT2B11, G6PC1, TMEM176B, MTHFR, SLC14A2, HIF1A,
BMP6, TNFAIP2, PTPRB, FBXL7, KLRG2, TSPAN2, NR1H4, SLC4A2, SEPHS2, NTS, TRPM5, CALB1, ALDOB, OTULINL, FGF11, SH3RF1, KCNJ16, GGT1, FABP4, GLUD1, CARHSP1, KIF5B, NPY2R, GRAPL, VAV3,
ENTPD8, POC1B-GALNT4, TUBAL3, WASF1, CYFIP2, ACY1, MANBA, RBPMS, AKAP13, ASPM, PRSS12, HOXA10, LRRK2, BACE2, DEPDC1B, DYNLT3, ADM2, CRMP1, OLR1, STRA6, TMTC4, SYDE1, MYOM3, GPT, SRGAP1,
ANXA8, SECTM1, SLC5A3, ACOT11, PLCB1, GLYCTK, UPB1, COL8A1, SLC36A2, PLTP, SLC22A5, SLC25A42, ATP6V1B1, IFITM3, CCN1, HIPK2, CACNA2D2, SLC2A1, FGF7, SLC12A3, KLHL21, PPP2R1B, FAM151A, VAMP8, APBB2,
ITK, EDAR, TBC1D8B, HSPA2, KHK, CDH16, BMPR2, RCOR1, HOXB9, CYP24A1, GGTLC3, APOBEC3B, LOX, MUC1, GJA3, IRX3, OGDHL, FGA, HPR, SLC4A11, BAZ2A, PRAP1, WWC1, VIP, VSIG8,
USP12, GPC4, GLRX, PLCH2, NAT14, TRIP11, SLC34A1, GSTA1, HOXC10, KLHL22, SLC7A8, ACSM5, BDH2, GLTPD2, SLC22A12, CAV1, PLSCR1, THSD7A, SERPINA1, CCN4, CTSK, DCXR, LMNB1, SGPP1, NFAT5,
HAVCR1, MANEA, RABGAP1, SLCO3A1, FZD1, TMEM132E, GLB1L2, GRAMD1B, UGT1A9, PLA2G4A, CLDN10, KLF2, LGR5, PPP1R12A, SLC3A1, GULP1, CCND2, KCNJ1, GPRC5B, HFE, SEMA5A, DUS4L, FRK, HOXD11, EMX1,
ESRRB, DOK4, SARDH, CCDC80, FASLG, PLG, GLDC, GIMAP4, ERMP1, PRLR, BICC1, COL11A1, GFRA3, GSTM3, POU3F4, ZNF136, ERC2, HDC, PLA2G12B, FAM43A, MGAT4A, ANXA8L1, ANXA4, CLCNKA, ARHGAP24,
MAPT, NFKBIA, CYP27B1, HP, SCCPDH, AMACR, AFM, CNGB1, EPB41L3, SLC4A7, CNDP1, SLC9A3, MTHFS, GABARAPL3, DDX6, CES3, ADCY8, SLC5A2, PKP4, EMCN, CLASP2, HOXB5, HSD17B14, SSTR5, IRX1,
PPP2R3A, KCP, SMC2, PAX2, GAB4, EYA4, TNNI1, RHCG, HSD11B2, PTH1R, SYNE2, SYT7, HSP90B1, BAIAP2L2, EPHA5, RYK, NBEAL1, ZNF333, PRDM7, SLC34A3, SLC22A1, FOXN3, FMN2, SOS2, FOLR3,
SLC23A1, TSPAN18, NDRG1, XYLB, SCNN1A, PRSS22, COBL, SLC16A7, HPS3, COL4A3, LPP, METRNL, FLRT3, FSCN1, CLIC5, SOX17, MAN1A1, TMSB4X, APOBEC3F, ENG, ADRA2C, ENPEP, RAP1GAP, SNX10, DPEP1,
SLC5A10, ASTE1, PNPLA1, ASCL3, SLC1A1, S100A13, HOXB6, PBLD, SLC37A4, ACY3, NXPH1, ADA, TMEM72, AVPR1A, RPRM, SLC5A11, SORD, CLCN5, ALDH6A1, A1CF, TNIP2, USP9Y, PPP3R1, CCL23, SLCO2A1,
PKLR, ABCB1, IL2RG, NAP1L1, COBLL1, MLXIPL, ACSL4, TCF3, SLC13A1, CYP4F3, CDH13, ABCC2, C7, TGFBR1, GRHL2, WSCD1, ACE2, ALDH1A2, UGT2A3, GLS, TRIM15, HLA-DQB2, C1QTNF3, MT1X, TDRD5,
PLAU, NR1I3, TCF7, DPYS, UGT2B10, ETS1, HEMGN, S100A6, ABCC6, ETNK2, CLMN, LARP4B, SLC26A1, WNT7B, ANKRD2, VEGFA, TNKS, SOX18, SOCS7, HECA, NRXN3, RAB11FIP3, GLYAT, KNG1, APOBEC3H,
MS4A2, CDHR2, RRAS, RASSF2, OR2F1, TSPAN12, ADD3, DHDH, ANXA1, SH3BP2, AMFR, LYPD6B, CLDN19, NGEF, PCBP3, LATS2, NHERF4, RGL1, SH3GL3, CRYAB, UGT1A1, ARHGAP26, NXPH2, ABCC4, PARD3B,
C1QL3, HTR1B, ARHGEF12, PAQR5, SMAGP, ACSF2, APOM, GSN, ZNF558, REG1B, SLC39A14, SCN4B, RBMS2, AGRN, SUPT16H, F11, SNRK, GGTLC1, ODAM, PROC, RPS4X, C1RL, MYH7B, BHMT2, CACNA2D1,
GFRA1, STEAP2, SERPINB5, FBP1, NRCAM, ST8SIA1, ARHGAP18, TFEC, FTH1, AKR1C4, JPH2, SLC2A9, F11R, PLCH1, RCN3, SGK1, XPNPEP2, RTP4, C1S, NECAB2, EHHADH, ATP13A3, RAB17, MAL, PELI2,
SPP1, SLC34A2, ACMSD, TMOD3, GPBAR1, ATP6V0A4, TM4SF20, SIM1, CYP3A5, SLC6A8, DAB1, TGFBR2, IGFBP7, SLC22A7, ALG12, RBBP8, HNF4A, NHERF2, ACSM3, SLC13A3, TEK, NQO1, GADD45A, AREG, WDFY3,
VIL1, SLC17A1, SLC39A8, FGG, HOXB8, NFIA, PGAP6, CLN5, GUCY1A1, FAM241A, CDH6, CPE, PKN2, SH2D4A, SEMA4A, CLDN22, GGH, DISP1, IYD, TMEM106A, HECW1, RBBP6, MET, BBOX1, FADS3,
TTYH3, RPE, MSI2, HLA-DQA1, LMX1B, PDE1A, RHOF, FBXL16, UGT1A10, NLGN4X, MYO10, SHBG, GSTT2B, DCLK3, ABLIM3, ITPR3, TMIGD1, CLIC4, KLC3, PLVAP, ESM1, LMAN1L, WFDC2, OCLN, APOBEC3D,
SLCO4A1, MIPEP, ZBTB24, PRKCQ, AQP4, TXNIP, SLC17A4, KCNH6, PTPRG, NEDD4, CRHBP, CXCL6, C4B_2, TBL1Y, LOXL4, TFPI2, PTGER1, MYH9, CYP4A11, COLEC11, LIPH, AGFG2, FAH, CR1L, ITPR1,
ASPDH, CLEC1A, AKR1B15, GOT1, FLT1, MMP11, UPK1B, IL1R1, ANK3, SERPINA5, FUT9, IGFBP3, NR2F2, SLC23A3, KL, TNFSF13, EPAS1, GPRC5C, ENPP2, RS1, KIAA0040, C4A, F2RL1, DGCR8, CYP2B6,
CCDC198, RANBP10, CALML4, DDAH1, TAS2R13, KLK7, AMN, KITLG, CRABP1, BDKRB2, PROCR, UGT8, MYH8, ELF5, DENND2A, UTY, SHPK, CXCL5, SIX3, NNT, CTDSPL, FGF1, NUDT16L1, DAO, ATOH1,
ENPP7, CELF6, TIMP1, FTCD, EFHD1, TNFSF15, PELI1, PCDH18, TFCP2L1, FZD8, ZBTB7B, ATP6V1A, CCL15, DPP3, KCNC4, LASP1, PROZ, STX1A, DDN, ASPG, SLC22A2, LAMC1, FGF20, HNF1B, PCDH8,
AOX1, TFPI, EXOC3L2, SPRY1, TINAG, ANKIB1, RASSF4, RARB, LRP1B, PLCXD3, CSDC2, ITGA6, PYHIN1, NLGN4Y, DNAH17, ATP1A2, ARF3, SHE, ME3, ENPP6, MAOA, ISL1, MTTP, EDNRB, CCNJL,
PRKX, H2AC8, EPS8, GGT3P, PDGFRB, ESPN, MYLK3, KLHL14, CRIM1, KCNJ15, PC, MAFB, CPB1, SLC29A2, ANP32D, MUC15, TRIM35, SLCO4C1, PDHA1, CLCNKB, OPTN, GPC5, ACSL1, AQP2, UGCG,
AHNAK, CALN1, TFRC, CDK2AP2, RBMS3, HKDC1, AKR1C1, HNF4G, FMO4, SLC4A8, IL13RA2, RNF183, COX18, DEGS2, ANGPTL3, PDZK1P1, MYO7B, HPN, CTR9, RAC1, RHOBTB3, BIN1, SCIN, ADAMTSL2, SLC2A5,
NOX4, NMT2, CRB2, LAMA4, UMOD, ARHGAP29, ATP10A, GAL3ST3, CHL1, NEDD9, CRYM, RNF152, TWF1, GLIS1, CHST13, TSPO, AHCYL1, PCCA, OTUD4, HAO2, MTAP, CLEC18A, KDM5D, ADAMTS5, PALM2AKAP2,
PADI2, ENO1, MBNL1, B3GNT3, VPS13A, FOXI1, MME, LIMS1, CHRNA4, HGF, NRP1, CISH, SULT1E1, TSPAN1, RASAL1, ACAD11, AQP6, AQP3, MTMR7, CASK, AKR7L, SS18, DTX1, CLDN1, INTS6,
SUSD4, DIO1, ERBB2, ESRRG, REV3L, CNDP2, NT5E, IL17RB, ALDH1L1, KMO, EHD3, TMEM45B, NPL, RECQL5, EIF1AY, SLC22A6, SOST, AGMAT, USHBP1, CD59, IGSF11, CMBL, KLK6, CD24, CRYZ,
SPTLC3, PAX8, TPR, CCDC150, LRRC4, FABP1, APOL6, VAT1L, PTER, STK3, HNF1A, BMAL1, SLC16A5, IQSEC2, MAF, WT1, COL4A4, RRBP1, SEMA3C, ASRGL1, ACSM2A, APOC3, TCF21, IGF1, MED12L,
SATB2, GLOD5, DHRS4L1, LIME1, ICOSLG, CYP17A1, GPX3, CALCR, ALDH1B1, SLC6A12, ARHGAP28, TM4SF5, ALDH1A3, GPR63, TGM2, NAGLU, CLRN3, LCN12, TINAGL1, PRPF39, ALAS2, SFTA2, HSPB7, DNASE1, TTC14
